SR 95639A
Homo sapiens, Probes & Drugs

Targets (4):
- CHRM1 (cholinergic receptor muscarinic 1): biochemical pActivity 6.43
- CYP3A4 (cytochrome P450 family 3 subfamily A member 4): biochemical pActivity 5.2
- THRB (thyroid hormone receptor beta): biochemical pActivity 4.5
- USP2 (ubiquitin specific peptidase 2): biochemical pActivity 4.9
